Organism: Homo sapiens
Source: Harmonizome dataset DISEASES Text-mining Gene-Disease Association Evidence Scores
Set type: disease
Association: gene-disease associations from automated text-mining of biomedical literature
Measurement: association by text-mining

Genes (38):
- TGFBI (transforming growth factor beta induced)
- GCDH (glutaryl-CoA dehydrogenase)
- KRT3 (keratin 3)
- KRT12 (keratin 12)
- H3-5 (H3.5 histone)
- TBCD (tubulin folding cofactor D)
- CHST6 (carbohydrate sulfotransferase 6)
- NLGN1 (neuroligin 1)
- COL8A2 (collagen type VIII alpha 2 chain)
- AK1 (adenylate kinase 1)
- GSN (gelsolin)
- VSX1 (visual system homeobox 1)
- FBLIM1 (filamin binding LIM protein 1)
- ASPN (asporin)
- RPTOR (regulatory associated protein of MTOR complex 1)
- APOA4 (apolipoprotein A4)
- SMAD3 (SMAD family member 3)
- ARL6IP5 (ARF like GTPase 6 interacting protein 5)
- TGFB1 (transforming growth factor beta 1)
- MAP1LC3B (microtubule associated protein 1 light chain 3 beta)
- C1R (complement C1r)
- SGCD (sarcoglycan delta)
- GSR (glutathione-disulfide reductase)
- CTSD (cathepsin D)
- APCS (amyloid P component, serum)
- SQSTM1 (sequestosome 1)
- ELN (elastin)
- HTRA1 (HtrA serine peptidase 1)
- MTOR (mechanistic target of rapamycin kinase)
- ABO (ABO, alpha 1-3-N-acetylgalactosaminyltransferase and alpha 1-3-galactosyltransferase)
- HBD (hemoglobin subunit delta)
- LCAT (lecithin-cholesterol acyltransferase)
- MAP4 (microtubule associated protein 4)
- F2R (coagulation factor II thrombin receptor)
- BCL2L1 (BCL2 like 1)
- KRT18 (keratin 18)
- BECN1 (beclin 1)
- HBB (hemoglobin subunit beta)

Gene list: corneal granular dystrophy
